# EPHA4 (EPH receptor A4)

Organism: Homo sapiens
Source: KEA3, prePPI library
Content: binding partners predicted by PrePPI

Interacting proteins (583):
GRB2, NGF, EXT1, ROS1, CCND2, NTSR1, BMPR1B, LGI4, PTPRG, PDPK1, PRKG2, EFNA4, GPN3, SMAD3, RIPK2, ERBB4, SMAD1, NTF4, INSRR, ACVR1B, PPFIA1, ERBB2, TNK1, NECTIN1, EPHB1,
DRD2, TEK, CAMK2A, NEK6, LCP2, MAPK6, INSR, PRKCG, IRS1, CNKSR2, PAK2, POU3F2, SOX9, POU4F2, MAP3K13, EP300, IKBKB, GUCY2D, VAV3, PTK6, PKN1, SAMD7, HOXB8, FGF22, EPHA6,
FZR1, SAMD3, MAP3K9, HOXD10, STKLD1, FXN, ROBO1, OTOG, BMPR2, CACNB4, PRKCA, BLK, GNAT2, STAT3, LTK, CNTN4, MARK1, MAP3K10, NTRK1, SFN, GH1, L3MBTL3, MAP4K4, CHEK1, VAPB,
MAPK14, DDR1, PAK4, ARAP1, IRS4, EFNB3, PRKACA, SYK, NFASC, DIPK1B, AKT3, FGFR2, OXSR1, UNC5A, RYK, BMX, CELSR2, EPHA1, JAK3, TNK2, ROBO2, TOP2B, GAREM2, CDK2, CCL16,
RASA1, GRB14, PLXNA3, AMHR2, STK38, FER, FRK, CXCR4, GSK3A, LCK, CHRNA4, NRXN1, AK7, GRK5, KCNMA1, PTPRZ1, DMBX1, SNX30, GH2, GRB10, EGFR, UHMK1, CSNK1E, MNX1, BARHL2,
ACVR1, CACNA1S, DGKD, HOXD9, SAMD9L, RELN, PRKACB, IRAK3, SAMD11, NCK2, TSPAN3, YWHAG, CD7, POU4F3, PPBP, YWHAH, ITGB4, TEC, STK11, RIPK3, DRD1, STMN3, MAP2K7, EPHA3, YWHAB,
HSP90AA1, PAK3, ULK1, IL7R, NRP1, GBX2, STK3, SRC, SAMD14, FES, CCL13, ALCAM, LMTK3, TFCP2L1, HNRNPA2B1, SOX2, ADRB2, ARHGEF15, CDH2, DHH, MSN, NTRK3, PLPPR4, MERTK, HLA-DPA1,
GLI3, CAMK1D, PPFIA2, IL6ST, PHC3, CILK1, GSK3B, OPRD1, CSNK1D, TNKS2, CDK1, SHC3, DSCAML1, SAMD12, CHAT, ESR1, SPTBN4, SASH1, APP, ULK2, TSHR, JAK2, PSKH1, CSF1R, YWHAQ,
POU4F1, GRM2, MAP3K3, FRS2, CCL1, PXK, STRADB, INPPL1, GLRA1, LAMB1, RPL24, PTK7, HIPK2, ATP1A2, FLT1, EPHA10, EFNA3, LRRK2, TBC1D22A, CD2AP, YWHAE, CCNB1, FGFR1, MARK3, TBCE,
SRPK2, NALCN, SCN1A, L1CAM, EPHA2, SMAD7, SEMA5A, SEMA4F, CDH4, SCYL2, CSNK1G1, WNK2, ANKS3, HIPK4, RTN4, BMPR1A, IRX5, EPHA5, FEZ2, EPHB6, KSR2, DDHD2, PRLR, LMX1A, PRP4K,
NTRK2, MAP3K11, CBL, YES1, SOX8, SHH, TNR, SOS1, TRIM28, GHSR, OMG, SOCS1, HOXA1, CLN8, RPS6KA5, FLT3, ROCK1, RIPK1, VAV2, FUT8, SNCA, FGR, MAPK9, MAP3K5, CDK9,
PRKCD, PIK3R3, NFE2L3, DRAXIN, IGF1R, PTPRT, SLITRK1, PRKCE, NRXN3, KDR, CACNA1F, MAP3K20, ROR1, ITK, ATP1B1, CDK6, RELA, PRKCQ, FGFR4, SNX6, POMK, SAMD10, ZEB2, KLHL1, PHKG2,
MPZL1, KAZN, DCLK2, PRKCH, EPHB3, MET, PTPRF, DYRK1A, TP73, F3, RASGRF1, TXK, MARK4, HSPA4, MAP3K6, CACNA1A, VCAM1, PAK1, ARAP3, NGFR, SOCS3, GLRB, USP33, MAP2K1, TRIB2,
TIE1, ABL2, MUSK, ILK, DBH, ATM, HSP90AB1, GRK3, CSK, PTPRR, NKX3-1, ACVR1C, MINK1, CIT, LRRC4C, ELAVL1, ROR2, FGF4, NPHP1, EFNB1, PRKAA1, CSNK2A1, GRB7, RPGRIP1L, CNKSR1,
TIAM1, KIF5C, IHH, TNKS, MAP4K3, NKX2-8, MAPK8IP1, CEACAM21, CCNE1, STYK1, CAMK2D, SCMH1, DDR2, TP53, ABL1, HIPK1, CHRNB4, VHL, ANKS6, TRIB3, OTX2, NR4A2, KIT, IL31RA, PDGFRB,
FLT4, FN1, TBR1, CDC42BPB, CAMK4, DRD4, FGFR3, ROCK2, EFNA1, TAOK1, MAPKAPK2, DDX3X, TAOK2, GDNF, TRH, ERN2, MAP3K19, MAPK4, MOS, NTN1, AKT2, ZAP70, NRCAM, EPHA8, IRAK1,
TGFBR1, STAT1, NPY, PTK2B, CAMK2B, SCN8A, PAK6, UBTF, CTNNA2, SLK, NUAK1, NOTCH1, RPS6KA6, POU3F3, BAIAP2, ABI1, PTPN11, MYCBP2, PPFIA3, EPS8, GRK1, CD8A, GRK6, SRMS, GAREM1,
ADGRB1, RAD23B, CCND3, PIK3R1, MAPK10, PHC2, SEMA3F, CNTN2, CHRNA3, CNKSR3, DCC, JAK1, AXL, PTPRM, CSNK2A2, PRKCI, TEX14, MSX1, ESR2, MAP3K7, SUMO2, PRKD1, CHD7, TEKT2, PRKN,
NGEF, AMIGO1, STK4, CSNK2A3, HMGB1, EPHB2, MAG, EPHA4, MSX2, CUL3, GHR, SAMD9, GRIN2D, DYRK2, NCK1, STK26, OPCML, MAPK8, HIPK3, AKT1, YWHAZ, HOXA2, ATXN1, SH2B2, THY1,
SMAD2, DLX5, BMP7, AR, MAST4, SNCG, NRP2, GRK2, PAK5, CDK4, EFNA2, SHC1, PTEN, LYN, GUCY2F, ARAF, WDSUB1, VAX1, MAPK1, CSTB, LEF1, GNAZ, RET, MAP4K5, ITGA4,
LHX4, BBS4, CDK5R1, STK25, ASZ1, CARMIL1, LMTK1, BRAF, CHRNB2, KSR1, CDC42BPA, CDK8, POU3F1, SOCS5, AAK1, UNC5C, CDK12, LIMK1, ANKS4B, RAF1, MATK, VSX1, FKBP4, LIFR, PTK2,
CDKL3, KDM6B, CCND1, STK35, EIF2AK3, FLNA, PDGFRA, MAPK8IP3, ALK, ERBB3, ERN1, PLS3, CD8B, HTRA2, MAPK3, NEK9, APC, ANAPC2, FYN, TNIK, DCLK1, SAMD13, CTNNB1, EFNB2, PAFAH1B1,
MCOLN3, CSNK1A1, BBS2, SIK2, CAMKK1, BTK, PARD3, CAMKK2, MAP3K12, SCML4, ACVR2A, IRS2, SAMD1, DVL1, TUBB2B, EZR, EPHB4, OPHN1, IKBKG, POU3F4, EFNA5, CDK5, PRKCZ, EPHA7, CDK13,
DSCAM, KALRN, ARX, HCK, CDKL1, ARRB2, SLIT2, SHANK2
